# ABalappp

Organism: Caenorhabditis elegans
Source: Alliance of Genome Resources curated wild-type expression

embryonic cell

Genes expressed here (3):
- hlh-2 (Helix-loop-helix protein hlh-2): (Nematoda Life Stage, immunohistochemistry) PMID:9187144
- egl-18 (Putative transcription factor egl-18): (Nematoda Life Stage, in situ reporter) PMID:11532911
- elt-6 (Transcription factor elt-6): (Nematoda Life Stage, in situ reporter) PMID:11532911

Identifier: WBbt:0006242
Parent terms: is a embryonic cell
